Gene list: abnormality of the diaphragm
Species: Homo sapiens
Database: Harmonizome dataset HPO Gene-Disease Associations
Description: Any abnormality of the diaphragm. (Human Phenotype Ontology, HP_0000775)
Link: http://compbio.charite.de/hpoweb/showterm?id=HP:0000775
Set type: phenotype
Association: gene-phenotype associations by mapping disease genes to disease phenotypes
Measurement: association by data aggregation

Genes (71):
AMT, ARID1A, ARID1B, B3GAT3, BAG3, CD96, CHRNA1, CHRND, CHRNG, COL1A1, COL5A1, COL5A2, COX7B, CPOX, DACT1, DHCR7, DIS3L2, DLL3, EFEMP2, EFNB1, FBLN5, GAA, GATA4, GATA6, GCSH,
GLDC, GLI3, GPC3, GPC4, HCCS, HDAC4, HDAC8, HES7, HMBS, HOXD13, HYLS1, IGHMBP2, KCNA1, KDM6A, KIF7, KMT2D, LETM1, LFNG, LRP2, MEGF10, MESP2, MTM1, NELFA, NIPBL, NSD2,
PLOD3, PORCN, RAD21, RAPSN, RARB, SH2B1, SLC2A10, SLC52A3, SMARCA4, SMARCB1, SMARCE1, SMC1A, SMC3, SOX11, STRA6, TPI1, TRPV4, TTN, WNT3, WT1, ZFPM2
